Organism: Rattus norvegicus
Source: Gene Ontology annotations
Aspect: cellular component
Evidence codes: EXP inferred from experiment; IBA biological aspect of ancestor; IDA direct assay; IEA electronic annotation; ISO sequence orthology; ISS sequence or structural similarity; NAS non-traceable author statement; TAS traceable author statement

Genes annotated directly (72):
- Aph1a (aph-1A gamma-secretase subunit): located in, IDA PMID:20126630
- Apoe (apolipoprotein E): located in, IDA PMID:19809892
- App (amyloid beta precursor protein): is active in, IBA | located in, ISS; IEA; ISO | part of, ISS
- Aqp2 (aquaporin 2): located in, IDA PMID:18843259
- Arf6 (ARF GTPase 6): located in, IDA PMID:18353411; IEA
- Bace1 (beta-secretase 1): located in, ISS; IEA; ISO | part of, ISS
- Cacng7 (calcium voltage-gated channel auxiliary subunit gamma 7): located in, IDA PMID:21610096
- Cftr (CF transmembrane conductance regulator): located in, IDA PMID:7521124; ISS; ISO
- Chmp3 (charged multivesicular body protein 3): located in, IDA PMID:18076377
- Dtx3l (deltex E3 ubiquitin ligase 3L): colocalizes with, IEA | located in, ISO
- Ece1 (endothelin converting enzyme 1): located in, IDA PMID:22881710; ISO
- Eps15 (epidermal growth factor receptor pathway substrate 15): located in, IDA PMID:21832070
- Gga3 (golgi associated, gamma adaptin ear containing, ARF binding protein 3): located in, IDA PMID:26446845
- Gja1 (gap junction protein, alpha 1): located in, IDA PMID:16162097
- Gria1 (glutamate ionotropic receptor AMPA type subunit 1): located in, IDA PMID:11100149
- Gzmb (granzyme B): located in, IDA PMID:20038786
- Hap1 (huntingtin-associated protein 1): located in, TAS PMID:12021262; IEA
- Itch (itchy E3 ubiquitin protein ligase): colocalizes with, IEA | located in, ISO
- Kcnq1 (potassium voltage-gated channel subfamily Q member 1): colocalizes with, ISS | located in, EXP PMID:23529131; IEA; ISO
- Lipc (lipase C, hepatic type): located in, IDA PMID:14701798
- LOC102553861 (granzyme-like protein 1-like): located in, IDA PMID:20038786
- Lrp1 (LDL receptor related protein 1): located in, NAS PMID:26005850; ISO
- Lrp6 (LDL receptor related protein 6): colocalizes with, IEA | located in, IEA; ISO
- Map2k1 (mitogen activated protein kinase kinase 1): located in, TAS PMID:19565474; IEA
- Map2k2 (mitogen activated protein kinase kinase 2): located in, TAS PMID:19565474; IEA
- Mapk1 (mitogen activated protein kinase 1): located in, TAS PMID:19565474; IEA
- Mapk3 (mitogen activated protein kinase 3): located in, TAS PMID:19565474; IEA
- Mapkap1 (MAPK associated protein 1): is active in, ISS; ISO
- Mlc1 (modulator of VRAC current 1): located in, IDA (part of astrocyte) PMID:19931615
- Mmgt2 (membrane magnesium transporter 2): located in, ISS
- Nae1 (NEDD8 activating enzyme E1 subunit 1): located in, IDA PMID:17611268
- Napepld (N-acyl phosphatidylethanolamine phospholipase D): located in, ISS
- Ncstn (nicastrin): located in, IDA PMID:20126630
- Nsg1 (neuronal vesicle trafficking associated 1): is active in, IBA | located in, IDA PMID:28874679
- Nsg2 (neuronal vesicle trafficking associated 2): is active in, IBA | located in, IDA PMID:28874679
- Ntrk1 (neurotrophic receptor tyrosine kinase 1): located in, IDA PMID:17724123; IDA PMID:26446845; IEA; ISO
- Nucb1 (nucleobindin 1): located in, IDA PMID:19497050
- P2ry2 (purinergic receptor P2Y2): located in, IDA PMID:15924261
- Parm1 (prostate androgen-regulated mucin-like protein 1): is active in, IBA | located in, ISS; ISO
- Plekhf2 (pleckstrin homology and FYVE domain containing 2): is active in, IBA | located in, IEA
- Psen1 (presenilin 1): located in, IDA PMID:20126630; ISS; IEA; ISO
- Psen2 (presenilin 2): located in, IDA PMID:20126630
- Rab14 (RAB14, member RAS oncogene family): is active in, IBA | located in, IDA PMID:15004230; IDA PMID:18429929
- Rab1a (RAB1A, member RAS oncogene family): located in, IDA PMID:21303926; IEA; ISO
- Rab31 (RAB31, member RAS oncogene family): is active in, IBA | located in, IDA PMID:11746448; ISS; IEA; ISO
- Rab5a (RAB5A, member RAS oncogene family): is active in, IBA | located in, IDA PMID:18353411; IDA PMID:25799061; ISO
- Rab5al1 (Rab5a, member RAS oncogene family-like 1): is active in, IBA | located in, IDA PMID:18353411; IDA PMID:25799061; ISO
- Rap1a (RAP1A, member of RAS oncogene family): located in, IDA PMID:17724123; IDA PMID:17822405; IEA
- Rap1gap (Rap1 GTPase-activating protein): located in, IDA PMID:20877310
- Ret (ret proto-oncogene): located in, IDA PMID:20877310
- Rnd2 (Rho family GTPase 2): located in, IDA PMID:11931639
- Sh3gl3 (SH3 domain containing GRB2 like 3, endophilin A3): part of, IDA PMID:17088211
- Sh3glb1 (SH3 domain -containing GRB2-like endophilin B1): located in, IDA PMID:18768694
- Siah1 (siah E3 ubiquitin protein ligase 1): located in, IDA PMID:11786535
- Siah2 (siah E3 ubiquitin protein ligase 2): located in, IDA PMID:11786535
- Slc17a6 (solute carrier family 17 member 6): located in, IDA PMID:11551935
- Slc5a7 (solute carrier family 5 member 7): located in, IDA PMID:15953352
- Snx1 (sorting nexin 1): located in, IDA PMID:11110793; IEA; ISO
- Snx27 (sorting nexin 27): is active in, IBA | located in, IDA PMID:17828261; IDA PMID:21422294; IEA; ISO
- Snx30 (sorting nexin family member 30): is active in, ISO
- Snx4 (sorting nexin 4): is active in, IEA; ISO
- Snx7 (sorting nexin 7): is active in, IBA; IEA; ISO
- Tacr1 (tachykinin receptor 1): located in, IDA PMID:7545030; IEA
- Ticam1 (TIR domain containing adaptor molecule 1): is active in, ISO
- Tlr3 (toll-like receptor 3): is active in, ISO | located in, IEA; ISO
- Trak2 (trafficking kinesin protein 2): located in, IDA PMID:17062640; IEA
- Usp8 (ubiquitin specific peptidase 8): located in, IDA PMID:25662281; IEA; ISO
- Uts2r (urotensin 2 receptor): located in, IDA PMID:16141412
- Vps4a (vacuolar protein sorting 4 homolog A): located in, IDA PMID:11931639; ISO
- Washc1 (WASH complex subunit 1): is active in, IBA | located in, IEA; ISS; ISO
- Washc2c (WASH complex subunit 2C): is active in, IBA | located in, ISS; ISO
- Wipf3 (WAS/WASL interacting protein family, member 3): is active in, IBA | located in, IEA

Genes annotated directly: is active in, IBA (13):
Ehd2, Ehd3, Ehd4, Ltf, Meltf, Neurl3, Plekhf1, Rab17, Rab20, Rab21, Rab5b, Rab5c, Rcsd1

Genes annotated directly: located in, ISS; IEA; ISO (29):
Ackr2, Ager, Akt2, Anxa1, Ap4m1, Apoa5, Arrdc3, Arrdc4, Cxcr4, Erbb2, Ferry3, Gper1, Hyal3, Kifc1, Mmgt1, Myo1d, Noc4l, Pcsk9, Prdx3, Ptp4a1, Rabep2, Serpinb1a, Sh3gl2, Snx3, Stambp,
Tm9sf4, Tollip, Trim3, Vps26a

Genes annotated directly: located in, IEA; ISO (74):
- Apbb2 (amyloid beta precursor protein binding family B member 2)
- Lmtk2 (lemur tyrosine kinase 2)
- Snx13 (sorting nexin 13)
- Ticam2 (TIR domain containing adaptor molecule 2)
- Dner (delta/notch-like EGF repeat containing)
- Coro1a (coronin 1A)
- Vps33a (VPS33A core subunit of CORVET and HOPS complexes)
- Kiaa0319 (KIAA0319 homolog)
- Zfyve16 (zinc finger FYVE-type containing 16)
- Cntnap2 (contactin associated protein 2)
- Washc5 (WASH complex subunit 5)
- Arap1 (ArfGAP with RhoGAP domain, ankyrin repeat and PH domain 1)
- Ankfy1 (ankyrin repeat and FYVE domain containing 1)
- Dbnl (drebrin-like)
- Snx12 (sorting nexin 12)
- Ackr3 (atypical chemokine receptor 3)
- Igf2r (insulin-like growth factor 2 receptor)
- Slc30a10 (solute carrier family 30, member 10)
- Rab38 (RAB38, member RAS oncogene family)
- Samd9l (sterile alpha motif domain containing 9 like)
- Nipa2 (NIPA magnesium transporter 2)
- Rabgap1l (RAB GTPase activating protein 1-like)
- Gpr107 (G protein-coupled receptor 107)
- Pld4 (phospholipase D family, member 4)
- Gga1 (golgi associated, gamma adaptin ear containing, ARF binding protein 1)
- Tgfbrap1 (transforming growth factor, beta receptor associated protein 1)
- Vps26b (VPS26 retromer complex component B)
- Snx6 (sorting nexin 6)
- Rin3 (Ras and Rab interactor 3)
- Wdfy2 (WD repeat and FYVE domain containing 2)
- Tfrc (transferrin receptor)
- Vcam1 (vascular cell adhesion molecule 1)
- Rabgef1 (RAB guanine nucleotide exchange factor 1)
- Atp11b (ATPase phospholipid transporting 11B (putative))
- Vps11 (VPS11 core subunit of CORVET and HOPS complexes)
- Vipas39 (VPS33B interacting protein, apical-basolateral polarity regulator, spe-39 homolog)
- Vps18 (VPS18 core subunit of CORVET and HOPS complexes)
- Trak1 (trafficking kinesin protein 1)
- Tmem108 (transmembrane protein 108)
- Uvrag (UV radiation resistance associated)
- Rasef (RAS and EF hand domain containing)
- F2rl1 (F2R like trypsin receptor 1)
- Ecpas (Ecm29 proteasome adaptor and scaffold)
- Atp11a (ATPase phospholipid transporting 11A)
- Slc35d3 (solute carrier family 35, member D3)
- Kdr (kinase insert domain receptor)
- Vps33b
- Astn2 (astrotactin 2)
- Snx32 (sorting nexin 32)
- Stx6 (syntaxin 6)
- Nrp1 (neuropilin 1)
- Vps35 (VPS35 retromer complex component)
- Rab22a (RAB22A, member RAS oncogene family)
- Fkbp15 (FKBP prolyl isomerase family member 15)
- Lipg (lipase G, endothelial type)
- Bltp3b (bridge-like lipid transfer protein family member 3B)
- Slc9a9 (solute carrier family 9 member A9)
- Eea1
- Mme (membrane metallo-endopeptidase)
- Snx5 (sorting nexin 5)
- Dysf (dysferlin)
- Angptl3 (angiopoietin-like 3)
- St8sia2 (ST8 alpha-N-acetyl-neuraminide alpha-2,8-sialyltransferase 2)
- Epha4 (Eph receptor A4)
- Ankrd13b (ankyrin repeat domain 13B)
- Flot1 (flotillin 1)
- Inpp5f (inositol polyphosphate-5-phosphatase F)
- Vps28 (VPS28 subunit of ESCRT-I)
- Chmp1a (charged multivesicular body protein 1A)
- Sorl1 (sortilin related receptor 1)
- Steap2 (STEAP2 metalloreductase)
- Rab29 (RAB29, member RAS oncogene family)
- Vps8 (VPS8 subunit of CORVET complex)
- Ankrd27 (ankyrin repeat domain 27)

Genes annotated directly: located in, IEA (21):
Ackr1 Cytip ENSRNOG00000067941 Gatd1 LOC134486562 Nisch Plekha3 Plekhj1 Ptp4a2 Ptp4a2l1 Ptp4a3 Rabep1 Rhob Rnf11 Rnf11l2 Samd9l2 Sgk3 Tbck Vamp8 Vps29 Zfyve9

Genes annotated directly: located in, ISO (66):
- Lamp3 (lysosome associated membrane protein 3)
- Rbsn (rabenosyn, RAB effector)
- Wasf2 (WASP family member 2)
- Zfyve26 (zinc finger FYVE-type containing 26)
- Anxa2 (annexin A2)
- Slc5a1 (solute carrier family 5 member 1)
- Nipa1 (NIPA magnesium transporter 1)
- Numb (NUMB, endocytic adaptor protein)
- Phb1 (prohibitin 1)
- Htt (huntingtin)
- Picalm (phosphatidylinositol binding clathrin assembly protein)
- Hmgb1 (high mobility group box 1)
- Washc4 (WASH complex subunit 4)
- Ank2 (ankyrin 2)
- Havcr2 (hepatitis A virus cellular receptor 2)
- Fzd5 (frizzled class receptor 5)
- F2r (coagulation factor II (thrombin) receptor)
- Tom1 (target of myb1 membrane trafficking protein)
- Nf2 (NF2, moesin-ezrin-radixin like (MERLIN) tumor suppressor)
- Tsg101 (tumor susceptibility 101)
- Hfe (homeostatic iron regulator)
- Cryzl1 (crystallin zeta like 1)
- Myo5a (myosin VA)
- Fgd2 (FYVE, RhoGEF and PH domain containing 2)
- RT1-Bb (RT1 class II, locus Bb)
- Slc9a3 (solute carrier family 9 member A3)
- Cacfd1 (calcium channel flower domain containing 1)
- Trio (trio Rho guanine nucleotide exchange factor)
- Dnajc13 (DnaJ heat shock protein family (Hsp40) member C13)
- Mib2 (MIB E3 ubiquitin protein ligase 2)
- Cd1d1 (CD1d1 molecule)
- Stx8 (syntaxin 8)
- Slc9a6 (solute carrier family 9 member A6)
- Vps41 (VPS41 subunit of HOPS complex)
- Bloc1s1 (biogenesis of lysosomal organelles complex-1, subunit 1)
- Eqtn (equatorin)
- Rapgef1 (Rap guanine nucleotide exchange factor 1)
- Rhod (ras homolog family member D)
- Wls (Wnt ligand secretion mediator)
- Neurl1b (neuralized E3 ubiquitin protein ligase 1B)
- Ccdc158 (coiled-coil domain containing 158)
- Sort1 (sortilin 1)
- Stx7 (syntaxin 7)
- Vps16 (VPS16 core subunit of CORVET and HOPS complexes)
- Myo1b (myosin Ib)
- Rab34 (RAB34, member RAS oncogene family)
- Tbc1d2b (TBC1 domain family, member 2B)
- Cln3 (CLN3 lysosomal/endosomal transmembrane protein, battenin)
- Tmem127 (transmembrane protein 127)
- Hspd1 (heat shock protein family D (Hsp60) member 1)
- Vamp3 (vesicle-associated membrane protein 3)
- Rusc1 (RUN and SH3 domain containing 1)
- Atp9a (ATPase phospholipid transporting 9A)
- Wdfy4 (WDFY family member 4)
- Has3 (hyaluronan synthase 3)
- Commd1 (copper metabolism domain containing 1)
- Nox1 (NADPH oxidase 1)
- Nme1 (NME/NM23 nucleoside diphosphate kinase 1)
- Atp6v0d1 (ATPase H+ transporting V0 subunit D1)
- Appl1 (adaptor protein, phosphotyrosine interacting with PH domain and leucine zipper 1)
- Derl2 (derlin 2)
- C5h1orf210 (similar to human chromosome 1 open reading frame 210)
- Derl1 (derlin 1)
- Kif16b (kinesin family member 16B)
- RT1-M3-1 (RT1 class Ib, locus M3, gene 1)
- Mvb12b (multivesicular body subunit 12B)

Genes annotated directly: is active in, IBA | located in, ISO (11):
Aoc3, Tf, Entr1l2, Rubcn, Rab11fip5, Hgs, Entr1l3, Siglec1, Entr1, Ldlrap1, Entr1l1

Genes annotated directly: is active in, IBA | located in, IEA; ISO (9):
Pheta2 Mgrn1 Cd22 Ppp1r21 Rps6kc1 Cln6 Atp6v0d2 Ehd1 Wdfy1

Genes annotated directly: is active in, IBA | located in, ISS; IEA; ISO (9):
F8a1, Ldlr, LOC134484027, Pheta1, Ptpn1, Snx16, Snx17, Tbc1d16, Usp10

Genes annotated directly: located in, ISS; IEA (6):
Adrb2, Ccdc93, Gapvd1, Pacsin2, Tlr4, Tmem230

Genes annotated directly: located in, ISS; ISO (10):
- Slc11a2 (solute carrier family 11 member 2)
- Adrb1 (adrenoceptor beta 1)
- Epha3 (Eph receptor A3)
- Ntrk2 (neurotrophic receptor tyrosine kinase 2)
- Als2 (alsin Rho guanine nucleotide exchange factor ALS2)
- Ocrl (OCRL, inositol polyphosphate-5-phosphatase)
- Clcn3 (Cl-/H+ antiporter 3)
- Plpp2 (phospholipid phosphatase 2)
- Ptpn23 (protein tyrosine phosphatase, non-receptor type 23)
- Laptm4b (lysosomal protein transmembrane 4 beta)

Shown not to apply (7):
- Abcb9 (ATP binding cassette subfamily B member 9): located in, ISO
- Asah1 (N-acylsphingosine amidohydrolase 1): located in, ISO
- Ctns (cystinosin, lysosomal cystine transporter): located in, ISO
- Micall1 (MICAL-like 1): located in, ISO
- Rab17 : located in, ISO
- Slc2a13 (solute carrier family 2 member 13): located in, ISO
- Trappc9 (trafficking protein particle complex subunit 9): located in, ISO

Complexes and other annotated entities (1):
- Prolow-density lipoprotein receptor-related protein 1 complex: located in, NAS PMID:26005850

Further genes annotated to more specific terms (102):
- Sphk1 (sphingosine kinase 1)
- Stx12 (syntaxin 12)
- Pla2g4e (phospholipase A2, group IVE)
- Rab44 (RAB44, member RAS oncogene family)
- Snx8 (sorting nexin 8)
- Inpp5b (inositol polyphosphate-5-phosphatase B)
- Ldlrad4 (low density lipoprotein receptor class A domain containing 4)
- Pi4k2b (phosphatidylinositol 4-kinase type 2 beta)
- Entrep1 (endosomal transmembrane epsin interactor 1)
- Egfr (epidermal growth factor receptor)
- Pikfyve (phosphoinositide kinase, FYVE-type zinc finger containing)
- Rac1 (Rac family small GTPase 1)
- Tmem63b (transmembrane protein 63B)
- RT1-Da (RT1 class II, locus Da)
- Ubxn6 (UBX domain protein 6)
- Syndig1 (synapse differentiation inducing 1)
- Gpr65 (G-protein coupled receptor 65)
- Vps13b (vacuolar protein sorting 13 homolog B)
- Snx20 (sorting nexin 20)
- Atp11c (ATPase phospholipid transporting 11C)
- Mtmr4 (myotubularin related protein 4)
- Rcc2 (regulator of chromosome condensation 2)
- Clvs1 (clavesin 1)
- Mr1 (major histocompatibility complex, class I-related)
- Tecpr1 (tectonin beta-propeller repeat containing 1)
- Steap4 (STEAP4 metalloreductase)
- Rufy1 (RUN and FYVE domain containing 1)
- Tmem9b (TMEM9 domain family, member B)
- Wipi1 (WD repeat domain, phosphoinositide interacting 1)
- Llgl1 (LLGL scribble cell polarity complex component 1)
- Tmem184a (transmembrane protein 184A)
- Tmem72 (transmembrane protein 72)
- Fcmr (Fc mu receptor)
- Appl2 (adaptor protein, phosphotyrosine interacting with PH domain and leucine zipper 2)
- Stam (signal transducing adaptor molecule)
- Clcn4 (Cl-/H+ antiporter 4)
- Mtmr2 (myotubularin related protein 2)
- Inpp4a (inositol polyphosphate-4-phosphatase type I A)
- Atp7a (ATPase copper transporting alpha)
- Marchf1 (membrane associated ring-CH-type finger 1)
- Abca7 (ATP binding cassette subfamily A member 7)
- Rep15 (RAB15 effector protein)
- Wdr91 (WD repeat domain 91)
- Tlr9 (toll-like receptor 9)
- Cdc50a (cell division cycle 50 P4-ATPase accessory subunit A)
- Zfyve28 (zinc finger FYVE-type containing 28)
- Pml (PML nuclear body scaffold)
- Pld3 (phospholipase D family, member 3)
- Snx19 (sorting nexin 19)
- Atp13a4 (ATPase 13A4)
- Pla2g4b (phospholipase A2 group IVB)
- Gripap1 (GRIP1 associated protein 1)
- Gpnmb (glycoprotein nmb)
- Sorcs2 (sortilin-related VPS10 domain containing receptor 2)
- Arc (activity-regulated cytoskeleton-associated protein)
- Zmpste24 (zinc metallopeptidase STE24)
- Rab4b (RAB4B, member RAS oncogene family)
- Marchf3 (membrane associated ring-CH-type finger 3)
- Atp13a3 (ATPase 13A3)
- Neu3 (neuraminidase 3)
- RT1-CE5 (RT1 class I, locus CE5)
- Tmem163 (transmembrane protein 163)
- Abcb6 (ATP binding cassette subfamily B member 6)
- Marchf8 (membrane associated ring-CH-type finger 8)
- Stam2 (signal transducing adaptor molecule 2)
- Gga2 (golgi associated, gamma adaptin ear containing, ARF binding protein 2)
- Vti1b (vesicle transport through interaction with t-SNAREs 1B)
- LOC102549158 (sorting nexin-1-like)
- Clvs2 (clavesin 2)
- Clip3 (CAP-GLY domain containing linker protein 3)
- Hps6 (HPS6, biogenesis of lysosomal organelles complex 2 subunit 3)
- Sh3gl1 (SH3 domain containing GRB2 like 1, endophilin A2)
- Pi4k2a (phosphatidylinositol 4-kinase type 2 alpha)
- Slc31a1 (solute carrier family 31 member 1)
- Olr59 (olfactory receptor 59)
- Lamp5 (lysosome associated membrane protein 5)
- Dagla (diacylglycerol lipase, alpha)
- Litaf (lipopolysaccharide-induced TNF factor)
- Slc15a4 (solute carrier family 15 member 4)
- Tmem207 (transmembrane protein 207)
- Cd274 (CD274 molecule)
- Osbpl6 (oxysterol binding protein-like 6)
- Pdlim4 (PDZ and LIM domain 4)
- Dop1b (DOP1 leucine zipper like protein B)
- Slc39a14 (solute carrier family 39 member 14)
- Clec10a (C-type lectin domain containing 10A)
- Pmepa1 (prostate transmembrane protein, androgen induced 1)
- Slc1a1 (solute carrier family 1 member 1)
- Ephb1 (Eph receptor B1)
- Epha8 (Eph receptor A8)
- Bok (BCL2 family apoptosis regulator BOK)
- Kcnh1 (potassium voltage-gated channel subfamily H member 1)
- Cmtm6 (CKLF-like MARVEL transmembrane domain containing 6)
- Wdr81 (WD repeat domain 81)
- Arl8b (ARF like GTPase 8B)
- Ifitm3 (interferon induced transmembrane protein 3)
- Mon2 (MON2 regulator of endosome-to-Golgi trafficking)
- Tmem63a (transmembrane protein 63a)
- Snx2 (sorting nexin 2)
- Tpcn1 (two pore segment channel 1)
- Mcoln3 (mucolipin TRP cation channel 3)
- Rab4a (RAB4A, member RAS oncogene family)

GO term: early endosome
A membrane-bounded organelle that receives incoming material from primary endocytic vesicles that have been generated by clathrin-dependent and clathrin-independent endocytosis; vesicles fuse with the early endosome to deliver cargo for sorting into recycling or degradation pathways.
Identifier: GO:0005769
Parent terms: is a endosome
Child terms with annotated genes: early endosome membrane (181); early endosome lumen (1); postsynaptic early endosome (5)
